# MAP kinase phosphatase activity

Organism: Homo sapiens
Source: Gene Ontology annotations
Aspect: molecular function
Evidence codes: IBA biological aspect of ancestor; IDA direct assay; IEA electronic annotation; IMP mutant phenotype; ISS sequence or structural similarity

Catalysis of the reaction: a phosphorylated MAP kinase + H2O = a MAP kinase + phosphate.

Genes annotated directly (7):
- DUSP10 (dual specificity phosphatase 10): enables, IDA PMID:22375048; ISS; IEA
- DUSP13B (dual specificity phosphatase 13B): enables, IBA
- DUSP26 (dual specificity phosphatase 26): enables, IBA
- DUSP29 (dual specificity phosphatase 29): enables, ISS; IBA; IEA
- DUSP3 (dual specificity phosphatase 3): enables, IMP PMID:16604064; IBA
- DUSP4 (dual specificity phosphatase 4): enables, IEA
- STYXL2 (serine/threonine/tyrosine interacting like 2): enables, IBA

Further genes annotated to more specific terms (12):
DUSP1, DUSP14, DUSP16, DUSP18, DUSP2, DUSP21, DUSP5, DUSP6, DUSP7, DUSP8, DUSP9, PPA1

Identifier: GO:0033549
Synonyms: MAPK phosphatase activity
Parent terms: is a phosphoprotein phosphatase activity
Child terms with annotated genes: MAP kinase tyrosine/serine/threonine phosphatase activity (13); MAP kinase tyrosine phosphatase activity (6); MAP kinase serine/threonine phosphatase activity (2)
